Organism: Homo sapiens
Source: Harmonizome dataset COSMIC Cell Line Gene Mutation Profiles
Set type: cell line
Association: gene-cell line associations by mutation of gene in cell line
Measurement: gene mutation by data aggregation

Genes (349):
ABCA1, ABCA13, ABCA4, ABHD10, ACACB, ACAN, ACTRT3, ACY1, ADAM12, ADGRG4, ADGRV1, AFAP1L2, AGAP2, AK9, AMIGO1, ANKK1, ANKRD31, ARHGAP20, ARHGAP30, ARHGAP33, ARHGEF26, ASCL3, ASIC5, ATP10D, ATP4A,
ATP6V0A2, ATP6V0B, ATP8B1, B3GALNT2, BCAN, BDP1, BLMH, BLTP1, BMPR2, BRCA2, CACNA1A, CAMK1G, CAMSAP2, CAPN13, CDH10, CDH17, CDH8, CFH, CFHR1, CHRNB1, CMKLR1, CNOT1, CNTRL, COL12A1, COL6A6,
COL9A1, CPEB1, CRB1, CREB5, CRTC1, CRX, CSMD2, CSMD3, CST4, CSTF2T, CTNND1, CXXC5, DACT1, DAPK1, DENND2A, DHX16, DIP2C, DKC1, DLEC1, DNAH5, DNAH9, DNAI1, DNAI7, DOCK11, DPM1,
DPP10, DPP6, DRC2, DSG3, DYNLRB1, EIF1, ESYT1, ETV5, FADD, FAM186B, FAM193B, FANCM, FBXO27, FBXO7, FBXO8, FCHO1, FGD3, FIZ1, FKBP15, FLG, FLNA, FLOT1, FOXA2, FOXP2, FRAS1,
FRG1, FUS, GARRE1, GART, GIMAP1, GK5, GLYCTK, GOLGA7, GP6, GPATCH2L, GPC1, GPR101, GPR149, GPR158, GPR180, GPR45, GPRC6A, GREB1L, GXYLT2, H2BC14, H3C11, H4C13, HCFC1, HEPHL1, HERC2,
HERC6, HHAT, HIVEP2, HMGCS2, HOXD12, HS3ST3A1, HSPA14, ICOSLG, IDS, IFI16, IL15, IL16, IL1R2, IQSEC2, IRF8, ISOC1, JMJD1C, KAZN, KCNB2, KCNC2, KCNMA1, KCNV2, KIF16B, KIF3B, KIF4B,
KLHL25, KLHL38, KRT25, KRT8, LAMA1, LAMA2, LAMB3, LANCL2, LGALS4, LIPE, LRCH3, LRP1B, LYSMD3, MACF1, MAP3K6, MARCHF10, MCAM, MEFV, MEGF8, MFRP, MIA3, MICAL1, MKLN1, MMP16, MPDZ,
MROH7, MRTFB, MS4A14, MSANTD4, MSH2, MST1R, MTA1, MUC17, MUC4, MUC5AC, MUC5B, MYCT1, MYO1G, MYO7B, MYO9A, NAV2, NDC1, NDUFAF3, NEB, NELFCD, NFIX, NFKBIE, NLE1, NLRP3, NOC2L,
NUAK1, NUP210L, NUP93, OIT3, OR10J3, OR2M4, OR2T2, OR4B1, OR4K17, OR52N2, OR56A1, OSBP2, OXSM, P2RY14, PAPPA2, PBX3, PCDH8, PCLO, PCSK5, PDE4B, PDLIM5, PDZD4, PEX14, PGLYRP4, PGRMC2,
PIGG, PIK3AP1, PIK3C2G, PIKFYVE, PLCL2, PLEKHA6, PLXNB1, POLR3B, POTEF, PRAMEF10, PRR14L, PRUNE2, PSMC4, PSORS1C2, PTGFRN, PTPRF, RASL10B, RBM14, RETREG1, RFC4, RGS18, RNF123, RNF180, RNF208, RPUSD2,
S100A11, SCLT1, SEC24C, SECISBP2, SEPHS2, SERPINB10, SEZ6L, SF1, SFTPA2, SIGLEC1, SKAP2, SLC11A1, SLC20A2, SLC5A5, SLC67A2, SLC9C1, SMARCAL1, SMC4, SMG7, SNRNP200, SPAG6, SPATA31A7, SPTA1, SRGAP3, STK32B,
STRN, SULT1C3, SYK, SYNE2, SZT2, TAAR2, TACC2, TADA2A, TBC1D22A, TBC1D31, TCEAL5, TDRD6, TENM1, TENM2, TESK2, THBS3, TMCO5A, TMEM255A, TMEM31, TMEM37, TMEM43, TMEM71, TMPRSS6, TMPRSS9, TNS1,
TOP2B, TOX2, TP53, TRAPPC12, TRHR, TRIOBP, TRMT10A, TRMT2A, TRPM5, TSC1, TTC3, TTLL2, TTLL6, TTN, UBA7, UBE2E3, UGT1A5, UGT2A1, UMOD, UNC13C, UNC80, UNK, URB1, UTP14C, UXS1,
VEPH1, WDFY4, WDR64, WNT2, XPNPEP1, XPO5, XRCC1, XRCC5, YAP1, ZBTB3, ZCCHC24, ZCWPW2, ZDHHC14, ZHX3, ZMAT1, ZNF208, ZNF214, ZNF354B, ZNF425, ZNF507, ZNF668, ZNF707, ZNF850, ZYG11A

Set: HCC1599
disease: primary ductal carcinoma (Cell Line Ontology, CLO_0003641)
